Relations of Homo sapiens DNMT3L in curated interaction databases, through Pathway Commons

DNMT3L interacts with ASH2L (BioGRID) [PMID 24952347]; ATF1 (BioGRID) [PMID 24952347]; ATF2 (BioGRID) [PMID 24952347]; ATF3 (BioGRID) [PMID 24952347]; ATF4 (BioGRID) [PMID 24952347]; BLZF1 (BioGRID) [PMID 24952347]; CDX2 (BioGRID) [PMID 24952347]; CREB1 (BioGRID) [PMID 24952347]; CREBL2 (BioGRID) [PMID 24952347]; CREM (BioGRID) [PMID 24952347]; DDIT3 (BioGRID) [PMID 24952347]; DLX4 (BioGRID) [PMID 24952347]; DMTF1 (BioGRID) [PMID 24952347]; DNMT3A (BIND/IntAct/DIP/BioGRID/HPRD) [PMID 11934864, 12777184, 15105426, 15861382, 17687327, 20211142 and 2 more]; DNMT3B (BIND/BioGRID/HPRD) [PMID 11934864, 12777184, 15105426, 17687327, 24952347]; DR1 (BioGRID) [PMID 24952347]; E2F3 (BioGRID) [PMID 24952347]; E2F4 (BioGRID) [PMID 24952347]; E2F5 (BioGRID) [PMID 24952347]; E2F6 (BioGRID) [PMID 24952347]; EGR1 (BioGRID) [PMID 24952347]; EGR2 (BioGRID) [PMID 24952347]; EGR4 (BioGRID) [PMID 24952347]; EHMT1 (IntAct) [PMID 21481189]; ESR1 (BioGRID) [PMID 24952347].
DNMT3L interacts with ESR2 (BioGRID) [PMID 24952347]; ESRRG (BioGRID) [PMID 24952347]; ETS1 (BioGRID) [PMID 24952347]; F2RL1 (BioGRID) [PMID 24952347]; FNTB (BIND) [PMID 15451670]; FOS (BioGRID) [PMID 24952347]; FOSB (BioGRID) [PMID 24952347]; FOSL1 (BioGRID) [PMID 24952347]; FOSL2 (BioGRID) [PMID 24952347]; GATA1 (BioGRID) [PMID 24952347]; GMEB1 (BioGRID) [PMID 24952347]; GSK3B (IntAct/BioGRID) [PMID 21900206]; GTF2H2 (BioGRID) [PMID 24952347]; GTF2I (BioGRID) [PMID 24952347]; GTF3C5 (BioGRID) [PMID 24952347]; H2AC20 (BioGRID) [PMID 17687327]; H2BC21 (BioGRID) [PMID 17687327]; H3-3A (IntAct) [PMID 19834512]; H3-3B (IntAct) [PMID 19834512]; H3C13 (BioGRID) [PMID 17687327]; H3C14 (BioGRID) [PMID 17687327]; H3C15 (BioGRID) [PMID 17687327]; H4C1 (BioGRID) [PMID 17687327]; H4C11 (BioGRID) [PMID 17687327]; H4C12 (BioGRID) [PMID 17687327].
DNMT3L interacts with H4C13 (BioGRID) [PMID 17687327]; H4C14 (BioGRID) [PMID 17687327]; H4C15 (BioGRID) [PMID 17687327]; H4C16 (BioGRID) [PMID 17687327]; H4C2 (BioGRID) [PMID 17687327]; H4C3 (BioGRID) [PMID 17687327]; H4C4 (BioGRID) [PMID 17687327]; H4C5 (BioGRID) [PMID 17687327]; H4C6 (BioGRID) [PMID 17687327]; H4C8 (BioGRID) [PMID 17687327]; H4C9 (BioGRID) [PMID 17687327]; HAND1 (BioGRID) [PMID 24952347]; HAND2 (BioGRID) [PMID 24952347]; HDAC1 (IntAct/BioGRID/HPRD) [PMID 12177302, 12202768]; HNF4G (BioGRID) [PMID 24952347]; HOXA5 (BioGRID) [PMID 24952347]; HOXC11 (BioGRID) [PMID 24952347]; ID1 (BioGRID) [PMID 24952347]; JUN (BioGRID) [PMID 24952347]; JUNB (BioGRID) [PMID 24952347]; KLF12 (BioGRID) [PMID 24952347]; LDB1 (BioGRID) [PMID 24952347]; LHX2 (BioGRID) [PMID 24952347]; MAFK (BioGRID) [PMID 24952347]; MAX (BioGRID) [PMID 24952347].
DNMT3L interacts with MECP2 (BioGRID) [PMID 24952347]; MED7 (BioGRID) [PMID 24952347]; MEF2A (BioGRID) [PMID 24952347]; MEF2D (BioGRID) [PMID 24952347]; NFIL3 (BioGRID) [PMID 24952347]; NFKB1 (BioGRID) [PMID 24952347]; NR1H2 (BioGRID) [PMID 24952347]; NR1I2 (BioGRID) [PMID 24952347]; NR1I3 (BioGRID) [PMID 24952347]; NR2E1 (BioGRID) [PMID 24952347]; NR3C1 (BioGRID) [PMID 24952347]; NR6A1 (BioGRID) [PMID 24952347]; NUDT21 (IntAct/BioGRID) [PMID 21900206]; PAX6 (BioGRID) [PMID 24952347]; PDZD4 (IntAct/BioGRID) [PMID 32296183]; PHPT1 (IntAct/BioGRID/HPRD) [PMID 16189514]; RELA (BioGRID) [PMID 24952347]; RSL24D1 (IntAct/BioGRID/HPRD) [PMID 16189514, 25416956, 32296183]; RXRA (BioGRID) [PMID 24952347]; SMAD1 (BioGRID) [PMID 24952347]; SMAD3 (BioGRID) [PMID 24952347]; SMAD4 (BioGRID) [PMID 24952347]; TLE5 (BioGRID) [PMID 24952347]; TP53 (BioGRID) [PMID 24952347]; YY1 (BioGRID) [PMID 24952347].
DNMT3L is in a complex with DNMT3A (IntAct/CORUM) [PMID 14681455, 15105426, 17713477, 25383530]; DNMT3B (IntAct/CORUM) [PMID 14681455, 15105426, 17713477, 25383530, 27768276, 32083663 and 1 more].